GO term: non-collagenous component of basement membrane
Species: Canis lupus familiaris
Database: Gene Ontology annotations
Description: The non-collagenous compartment of the solid phase in basement membrane ECM, including glycoproteins like laminins or nidogens.
Identifier: GO:0140144
Parent terms: is a external encapsulating structure; part of solid phase of basement membrane
Child terms with annotated genes: laminin network (12)
Aspect: cellular component
Evidence codes: IEA electronic annotation

Genes annotated directly (3):
- CRELD1 (cysteine rich with EGF like domains 1): located in, IEA
- NELL1 (neural EGFL like 1): located in, IEA
- FRAS1 (Fraser extracellular matrix complex subunit 1): located in, IEA

Further genes annotated to more specific terms (12):
LAMA2, LAMA1, LAMC2, LAMB4, LAMA4, LAMA3, LAMB3, LAMB1, LAMC3, LAMB2, NTN4, LAMC1
